Organism: Homo sapiens
Source: ChEA3, GTEx co-expression library
Content: the 300 genes whose expression follows the factor's most closely across GTEx samples

Co-expressed genes (300):
EN2, PKD1, MIR124-1HG, TRIM67, TMEM145, ZIC5, KCNK9, AKAIN1, ARHGEF33, PPFIA4, BARHL2, TMEM266, KCNC1, CACNA1A, MMP24, XKR7, ZIC3, UNCX, TLX3, SHF, STRC, MTCL1, CBLN1, CNPY1, GABRD,
GRM4, ZIC4, BARHL1, TRIM3, LINC00304, GNG13, CBLN3, SRRM3, ZIC2, CCDC175, ALS2, SLC35F4, MICAL2, MTCL2, ADAM11, FAT2, SRRM4, DAB2IP, PRR35, CAMKK2, GRM1, SHISA8, SLC8A2, ZP2, TMC2,
MYT1, TFAP2E, GABRA6, FGF3, WSCD2, GRIN2C, VSX1, RBFOX3, ZFYVE28, SLC1A6, ENO2, NPTX1, KCTD2, PRRT2, PVALB, CRTAM, PAX6, TIAM1, MAB21L1, PLEKHD1, SYT2, CDH22, UBAP1L, C20orf204, ACAP3,
KCNAB3, NRXN2, GACAT2, ZIC1, CKMT1B, CARMIL3, NEUROD1, TMEM178A, RNF112, ZNF521, SLC6A7, BRICD5, MCF2L, GALNT9, NEUROD2, TMEM132E, STXBP5L, HECTD4, MEGF11, CHN2, ADAM22, PPIP5K1, TLE2, MDGA1, PCDHGC4,
DISP2, ZNF382, FGF17, CPLX4, CAMK4, GRIK2, CCNP, LINC02054, LINC02552, MADD, ETV1, FSTL5, SCN2A, LINC01772, RGS11, MAPK8IP3, NREP, TRIM9, PAXIP1, VAX2, CACNG2, PCDHA8, FAM131C, CA10, AMER3,
MORN1, MAP3K12, SPTBN4, OTX2, ABCG4, STARD4-AS1, IGLON5, GPR137C, CLVS2, TMEM151B, CCDC177, LCN8, TNFRSF25, RASGEF1C, GRID2, PCLO, PRKCZ-AS1, PLK5, PTPRR, NRXN3, KLHL3, CHD7, KCND2, RAB37, CELSR3,
STXBP1, CLK4, CALN1, KIAA0087, SCRT2, CROCCP3, RIT2, CERS5, LINC02010, DGCR5, PKIB, AJM1, OR1F1, ZNF702P, ZBTB18, SBK1, ELAVL3, CDH15, SLC22A31, DIRAS2, KIAA0513, SRGAP3, ARVCF, SYNGR1, MAST1,
GRID2IP, KLC2, RELN, CDH18, COL13A1, SH3GL2, SKI, L1CAM, KCNA1, SLC12A5, SYT4, PHEX-AS1, GLCE, IQSEC3, UNC80, PAK5, STRCP1, YPEL4, BSPH1, VWC2, POLR3F, PPP1R17, KCNT1, ZNF337, TUBB4A,
IGSF21, PISD, STX1B, CADM3, GRIA4, PCBP4, RPAP2, DHDDS, ANK3, LGALS16, RTN4R, GPR83, POLB, TENM1, ANKS6, LZTS3, TRIM46, ABLIM1, PCBP3, SSPOP, CADPS2, RHBDL1, CRTC1, KCTD8, PDZD7,
PCDHA5, KDM4C, HTR5A, PLEKHG5, NPFFR1, KCNK1, PVALEF, HPCAL1, TRIM11, MATCAP1, TRPM3, SYNE1, VPS53, RBFOX2, ATP2B2, KRTAP5-AS1, CACNA1G, TMEM120B, NDUFA6-DT, CDR2L, SAMD14, PRCD, GRAMD1B, TRANK1, SLC24A5,
RIMS1, ZNF30, PTH2, PCDHA2, SFI1, SPOCK2, SPTAN1, ACP7, CNTN6, C14orf132, ASIC3, ZNF549, CPNE9, NHLH2, GOLGA7B, CLSTN3, FGF9, GRIPAP1, RASGRF1, PPM1H, SLC26A10P, LINC02693, ADAMTS18, KCNJ3, GARNL3,
RUFY2, IGDCC3, PTCHD1, ADAM20P1, PPP2R5B, RAB26, B4GALNT1, NISCH, C20orf203, SALL2, MICAL3, TRMT9B, MAPKBP1, CPLX2, PSD3, OIP5-AS1, RUNX1T1, TSPAN9, TDRKH-AS1, ATP6V1G2, CACNA1B, COL27A1, NCR3LG1, FAM131B, PCDHA11

Transcription factor: SKOR1 (SKI family transcriptional corepressor 1)
